Degs1
Mus musculus, miEAA, miRTarBase mature

microRNAs (2):
- mmu-miR-26a-5p
- mmu-miR-425-5p
